# WHITE-KERNOHAN SYNDROME

Organism: Rattus norvegicus
Source: Rat Genome Database disease ontology annotations
Evidence codes: ISO sequence orthology

This disease is a neurodevelopmental disorder characterized by global developmental delay with variably impaired intellectual development, hypotonia, and characteristic facial features.

Genes annotated directly (1):
- Ddb1 (damage-specific DNA binding protein 1): ISO from OMIM; ISO from ClinVar PMID:25741868

Identifier: DOID:9004434
Synonyms: GLOBAL DEVELOPMENTAL DELAY, HYPOTONIA, AND CHARACTERISTIC FACIAL FEATURES; WHIKERS
Parent terms: is a Neurodevelopmental Disorders; is a Muscle Hypotonia
